Boolarra virus: curated Gene Ontology annotations
Source: UniProt-GOA
Evidence codes: ISS sequence or structural similarity

5'-3' RNA polymerase activity (molecular function, GO:0034062)
- Q992J0 (RNA-directed RNA polymerase): enables, ISS

host cell mitochondrial outer membrane (cellular component, GO:0044193)
- Q992J0: located in, ISS

host cell mitochondrion (cellular component, GO:0033650)
- B2 (Protein B2): located in, ISS
